CFAP69 (Homo sapiens): relations recorded in curated interaction databases

CFAP69 interacts with ADGRG2 (BioGRID) [PMID 33961781]; B3GALNT2 (BioGRID) [PMID 33961781]; HNRNPL (BioGRID) [PMID 28611215]; SEPTIN1 (IntAct/BioGRID) [PMID 30021884]; SNTA1 (BioGRID) [PMID 33961781]; UTRN (BioGRID) [PMID 33961781].